GO term: embryonic eye morphogenesis
Species: Xenopus tropicalis
Database: Gene Ontology annotations
Description: The process occurring in the embryo by which the anatomical structures of the post-embryonic eye are generated and organized.
Identifier: GO:0048048
Parent terms: is a embryonic organ morphogenesis; is a eye morphogenesis
Child terms with annotated genes: embryonic camera-type eye morphogenesis (1)
Aspect: biological process
Evidence codes: IBA biological aspect of ancestor

Genes annotated directly (2):
- mfap2 (microfibril associated protein 2): involved in, IBA
- mfap5 (microfibril associated protein 5): involved in, IBA

Further genes annotated to more specific terms (1):
phactr4
